# Liver Failure

Organism: Homo sapiens
Source: Harmonizome dataset DisGeNET Gene-Disease Associations
Set type: disease
Association: gene-disease associations curated from genetic association studies
Measurement: genetic association by data aggregation from genome-wide association and other genetic association studies

Genes (283):
ABCB1 ABCB11 ABCB4 ABCD3 ACAD9 ACADM ACVRL1 ADAM17 AFP AGPAT2 AHCY AKR1A1 AKR1D1 AKT1 ALB ALG1 ALG6 ALG8 ALG9 AMACR ARG1 ARHGEF5 ASL ASPG ASS1
ATP7B ATP8B1 ATRX AVP BCHE BDNF BMAL2 BSCL2 BTBD8 BTNL2 CASP8 CAV1 CAVIN1 CCK CCL2 CCL4 CCL4L1 CCL4L2 CD163 CEL CHN1 CHUK CISH COL11A2 COQ2
CP CPS1 CPT1A CPT2 CRP CTC1 CXCL8 CXCR4 CYP2E1 CYP7B1 DAXX DECR1 DGUOK DKC1 DLAT DLD EDN1 EGFR EIF2AK3 ENG EPCAM EPM2A EPX ESR1 EVL
EZH2 F13A1 F13B F2 F3 FAH FAS FASLG FBL FECH FGFR4 FH FLT1 FOS FOXO3 FOXP3 GABPA GALT GAST GBA1 GBE1 GDF2 GFER GFM1 GLUL
GPBAR1 GPLD1 GPT GSTK1 GSTM3 GSTP1 GSTT1 GSTZ1 HAVCR1 HLA-DRB1 HLA-DRB4 HMGB1 HNF4A HPGDS HSD3B7 HSPA1L HSPA5 IDH2 IFNAR1 IFNG IFT122 IFT172 IL10 IL12A IL12RB1
IL17A IL17F IL18 IL1B IL1RN IL21R IL2RA IL33 IL6 IRF5 ISG20 ITGA4 JAG1 KCNQ1 KMT2D KRT8 LECT2 LGALS3 LGALS3BP LIPA MARS1 MET MLN MMEL1 MOGS
MPI MPO MPV17 MRPS7 MSC MT-ATP6 MT-ND1 MT-ND2 MT-ND3 MT-ND4 MT-ND5 MT-ND6 NBAS NDUFS4 NEDD4 NFE2L2 NHLRC1 NHP2 NLRP3 NOP10 NOS1 NOS2 NPC1 NPC2 NR1H4
NR3C1 NR4A3 NT5C2 NUP210 OPRPN ORM1 OSTM1 OTC PARN PARP1 PARP9 PCK1 PCK2 PEX1 PEX10 PEX11B PEX12 PEX13 PEX14 PEX16 PEX19 PEX2 PEX26 PEX3 PEX5
PEX6 PIK3CA PIK3CB PIK3CD PIK3CG PLA2G4A PLAU PLRG1 PNPLA3 POLG POLG2 POU2AF1 PPARG PRDX4 PRKAA1 PRKAA2 PRKAB1 PTK2B PTP4A1 PTPN1 PTPN22 RBM45 REG3A RETN RIPK3
RORA ROS1 RPS10 RPS6 RPS9 RTEL1 SC5D SCN1A SCO1 SCYL1 SERPINA1 SERPINE1 SETD2 SKIC3 SLA2 SLC12A2 SLC17A5 SLC25A15 SLC25A20 SLC27A5 SLC6A12 SLC7A7 SLCO6A1 SMAD4 SMPD1
SOCS1 SOD1 SPIB SQSTM1 SST TALDO1 TANK TERT TFAM TGFB1 THPO TIMELESS TINF2 TIPE2 TJP2 TK2 TLR1 TLR4 TNF TNFAIP8 TNFSF15 TNPO3 TP53 TRMU UCP2
UQCRC2 USB1 USP8 VEGFA WARS1 WARS2 WNT5A WRAP53

Link: https://www.disgenet.org/browser/0/1/0/C0085605
